Organism: Mus musculus
Source: Gene Ontology annotations
Aspect: molecular function
Evidence codes: IDA direct assay; IMP mutant phenotype

Genes annotated directly (2):
- Pkd2l1 (polycystic kidney disease 2-like 1): contributes to, IDA PMID:16891422
- Pkd1l3 (polycystic kidney disease 1 like 3): contributes to, IDA PMID:16891422

Shown not to apply (1):
- Pkd1l3 : enables, IMP PMID:20605874

GO term: sour taste receptor activity
Combining with soluble sour compounds to initiate a change in cell activity. These receptors are responsible for the sense of sour taste.
Identifier: GO:0033040
Parent terms: is a taste receptor activity
